Organism: Gallus gallus
Source: Gene Ontology annotations
Aspect: biological process
Evidence codes: IBA biological aspect of ancestor

Genes annotated directly (1):
- TFRC (transferrin receptor): involved in, IBA

GO term: endocytic iron import into cell
Uptake of iron into a cell via binding to an extracellular receptor, which is internalized by endocytosis.
Identifier: GO:0140298
Synonyms: iron import into cell by endocytosis
Parent terms: is a receptor-mediated endocytosis; is a iron import into cell
